Organism: Mus musculus
Source: miEAA, miRTarBase mature

microRNAs (13):
- mmu-miR-362-3p
- mmu-miR-466f-3p
- mmu-miR-377-3p
- mmu-miR-466i-3p
- mmu-miR-329-3p
- mmu-miR-342-3p
- mmu-miR-181b-5p
- mmu-miR-466m-3p
- mmu-miR-181c-5p
- mmu-miR-181a-5p
- mmu-miR-181d-5p
- mmu-miR-340-5p
- mmu-miR-466o-3p

microRNA set: Gpd1l
